AMPD1 (Homo sapiens): relations recorded in MSigDB transcription factor motif sets

AMPD1 has its expression controlled by ATF3; CREB1; FOXF2; GATA1; MEF2A; MEIS1; SP1; STAT5A; STAT5B; TBP; TCF3; ZEB1.